CSNK1G3 (casein kinase 1 gamma 3)
Homo sapiens, KEA3, HIPPIE library

Content: binding partners from HIPPIE

Interacting proteins (40):
CSNK1G1, ELAVL1, GLI2, GJB7, CACNG5, LRRK2, TPCN2, ISG20, RNF11, DBNDD2, RD3, YWHAQ, MED21, SLC37A3, SERHL2, MRAP2, UBB, TSPAN3, TRIM25, NSF, TP53, ANKRD13D, ARRDC3, MRPL34, YWHAG,
SDC1, PLEKHA7, CYP2S1, ANKRD13A, UBXN7, LIMA1, DUSP22, SYNPO, GPR156, ESR2, PPP1R14A, SLC25A41, S1PR2, CSNK1G2, CSNK1G3
